Panel: Pneumothorax
Organism: Homo sapiens
Source: PanelApp Australia gene panels (green: diagnostic grade; amber: borderline; red: low evidence)
This panel contains genes that are reported causes of familial/sporadic spontaneous pneumothorax, or conditions where spontaneous pneumothorax is a differential diagnosis. This panel is based on the Genomics England Pneumothorax - familial v2.38 gene panel.
Parent terms: is a Respiratory disorders

Genes on the panel (19):
- FBN1 (fibrillin 1): green, (monoallelic; Marfan syndrome, OMIM:154700) PMID:12598898 PMID:1864149
- ELN (elastin): red, (monoallelic; cutis laxa, autosomal dominant 1 MONDO:0007411) PMID:30416599 PMID:30681372
- FLCN (folliculin): green, (monoallelic; Pneumothorax, primary spontaneous, OMIM:173600; Birt-Hogg-Dube Syndrome, OMIM:135150) PMID:19483054 PMID:15852235
- TSC2 (TSC complex subunit 2): green, (monoallelic; Lymphangioleiomyomatosis, MONDO:0011705; Tuberous sclerosis-2, OMIM:613254) PMID:10069705 PMID:19420210
- COL3A1 (collagen type III alpha 1 chain): green, (monoallelic; Ehlers-Danlos syndrome, vascular type, OMIM:130050) PMID:25940258 PMID:9147885
- CBS (cystathionine beta-synthase): amber, (biallelic; Classic homocystinuria MONDO:0009352) PMID:2333882 PMID:27229674
- SMAD2 (SMAD family member 2): green, (monoallelic; Loeys-Dietz syndrome,MONDO:0018954) PMID:29392890 PMID:26247899
- IPO8 (importin 8): green, (biallelic; Loeys-Dietz syndrome MONDO:0018954) PMID:20301312
- PRDM10 (PR/SET domain 10): amber, (monoallelic; Birt-Hogg-Dube syndrome 2, MIM# 620459) PMID:36440963 PMID:37331486
- SERPINA1 (serpin family A member 1): green, (biallelic; Emphysema-cirrhosis, due to AAT deficiency, OMIM:613490; Emphysema due to AAT deficiency, OMIM:613490) PMID:27229674 PMID:22215832
- TGFB2 (transforming growth factor beta 2): green, (monoallelic; Loeys-Dietz syndrome 4, OMIM:614816; Pulmonary emphysema, MONDO:0004849) PMID:25006744 PMID:26493799
- CFTR (CF transmembrane conductance regulator): green, (biallelic; Cystic fibrosis MONDO:0009061) PMID:30681372 PMID:17056865
- FBLN5 (fibulin 5): red, (both monoallelic and biallelic; cutis laxa MONDO:0016175) PMID:21152794 PMID:30681372
- TSC1 (TSC complex subunit 1): green, (monoallelic; Tuberous sclerosis-1, OMIM:191100; Lymphangioleiomyomatosis, OMIM:606690) PMID:10069705 PMID:19420210
- SMAD3 (SMAD family member 3): green, (monoallelic; Pulmonary emphysema, MONDO:0004849; Loeys-Dietz syndrome type 3, OMIM:613795) PMID:25006744 PMID:26493799
- LTBP4 (latent transforming growth factor beta binding protein 4): red, (biallelic; Cutis laxa with severe pulmonary, gastrointestinal and urinary anomalies MONDO:0013170) PMID:30681372 PMID:35921570
- TGFBR1 (transforming growth factor beta receptor 1): green, (monoallelic; Pulmonary emphysema, MONDO:0004849; Loeys-Dietz syndrome 1, OMIM:609192) PMID:16799921 PMID:15591413
- TGFBR2 (transforming growth factor beta receptor 2): green, (monoallelic; Pulmonary emphysema, MONDO:0004849; Loeys-Dietz syndrome type 2, OMIM:610168) PMID:25006744 PMID:26493799
- TGFB3 (transforming growth factor beta 3): green, (monoallelic; Pulmonary emphysema, MONDO:0004849; Loeys-Dietz syndrome 5, OMIM:615582) PMID:15591413 PMID:25006744
